Organism: Homo sapiens
Source: Rat Genome Database disease ontology annotations
Evidence codes: IAGP association of genotype and phenotype

Genes annotated directly (1):
- STAG2 (STAG2 cohesin complex component): IAGP from ClinVar; IAGP from OMIM; IAGP from ClinVar PMID:25741868; 1 more

Disease: Holoprosencephaly 13, X-linked
A holoprosencephaly characterized by midline developmental defects that mainly affect the brain and craniofacial structure that has material basis in heterozygous mutation in the STAG2 gene on chromosome Xq25.
Identifier: DOID:0060954
Synonyms: Holoprosencephaly 13; HPE13
Parent terms: is a X-linked dominant disease; is a X-linked recessive disease; is a holoprosencephaly
